Gene set: Cul4A-RING E3 ubiquitin ligase complex
Species: Homo sapiens
Database: Harmonizome dataset GO Cellular Component Annotations 2025
Description: A ubiquitin ligase complex in which a cullin from the Cul4A subfamily and a RING domain protein form the catalytic core; substrate specificity is conferred by an adaptor protein. (Gene Ontology, GO_0031464)
Link: http://amigo.geneontology.org/amigo/term/GO:0031464
Set type: cellular component
Association: gene-cellular component associations from curated gene annotations
Measurement: association by literature curation

Genes (14):
CUL4A, RBX1, CDKN1B, ERCC8, CARD16, CUL4B, TRPC4AP, DTL, DDB1, DET1, ARIH1, GLMN, CRBN, DDB2
